# combined oxidative phosphorylation deficiency 53

Organism: Homo sapiens
Source: Alliance of Genome Resources disease annotations
Evidence codes: IAGP association of genotype and phenotype

A combined oxidative phosphorylation deficiency characterized by congenital-to-infantile onset, hypomyelination, microcephaly, liver dysfunction, and recurrent autoinflammation that has material basis in homozygous mutation in the C2ORF69 gene on chromosome 2q33.

Associated genes (1):
- C2orf69 (chromosome 2 open reading frame 69): implicated, IAGP

Identifier: DOID:0070426
Synonyms: COXPD53; Elbracht-Isikay syndrome; global developmental delay, progressive microcephaly, structural brain abnormalities, and autoinflammation
Parent terms: is a autosomal recessive disease; is a combined oxidative phosphorylation deficiency
